RAB10 (Homo sapiens): relations recorded in curated interaction databases

RAB10 interacts with ACE2 (BioGRID) [PMID 34709727, 36584595]; ADIPOR2 (BioGRID) [PMID 35993436]; AGR2 (BioGRID) [PMID 30575818]; ANLN (BioGRID) [PMID 31586073]; ANTXR1 (BioGRID) [PMID 34285210]; AP1S1 (IntAct/BioGRID) [PMID 17353931]; APP (IntAct/BioGRID) [PMID 21832049, 30664241]; AR (BioGRID) [PMID 32814769]; ASB17 (BioGRID) [PMID 24337577]; ATP4A (BioGRID) [PMID 17255364]; AURKA (IntAct/BioGRID) [PMID 17353931]; BAG6 (BioGRID) [PMID 30804014]; BAP1 (BioGRID) [PMID 35446349]; BSG (BioGRID) [PMID 34709727]; BTF3 (BioGRID) [PMID 33644029]; BTRC (BioGRID) [PMID 37689310]; CALM1 (BioGRID) [PMID 16512683]; CALM2 (IntAct/BioGRID) [PMID 16512683]; CALM3 (BioGRID) [PMID 16512683]; CD177 (IntAct) [PMID 21193407]; CD81 (IntAct) [PMID 32900848]; CDC34 (BioGRID) [PMID 29564676]; CDC73 (BioGRID) [PMID 27462432]; CDH1 (BioGRID) [PMID 25468996]; CDK5RAP2 (IntAct) [PMID 35709258].
RAB10 interacts with CEP170 (IntAct) [PMID 35709258]; CEP63 (IntAct) [PMID 35709258]; CFL1 (BioGRID) [PMID 26344197]; CFTR (IntAct) [PMID 36012204]; CHD3 (BioGRID) [PMID 28977666]; CHM (IntAct/BioGRID) [PMID 26824392, 35271311]; CHML (IntAct) [PMID 26824392]; CIT (BioGRID) [PMID 31586073]; CLEC4D (BioGRID) [PMID 34709727]; CLEC4E (BioGRID) [PMID 34709727]; COIL (HPRD) [PMID 16713569]; COQ8A (IntAct/BioGRID) [PMID 32707033]; CTBP1 (IntAct) [PMID 31041561]; CTSL (BioGRID) [PMID 34709727]; CUL3 (BioGRID) [PMID 35563538]; CUL7 (BioGRID) [PMID 24711643]; DCAF4 (BioGRID) [PMID 37689310]; DCPS (BioGRID) [PMID 29478914]; DDRGK1 (BioGRID) [PMID 32807901]; DOK2 (IntAct/BioGRID) [PMID 17353931]; DPP4 (BioGRID) [PMID 34709727]; DUSP22 (BioGRID) [PMID 27432908]; E2F4 (BioGRID) [PMID 35253629]; ELAVL1 (BioGRID) [PMID 19322201]; EMC2 (BioGRID) [PMID 27342126].
RAB10 interacts with EMP3 (IntAct) [PMID 30614533]; ENOPH1 (IntAct/BioGRID) [PMID 21900206]; EPB41 (IntAct) [PMID 17353931]; ESR1 (IntAct/BioGRID) [PMID 31527615]; ESR2 (BioGRID) [PMID 29509190]; EVI5L (BioGRID) [PMID 16923123]; EZH2 (BioGRID) [PMID 36517590]; FANCD2 (BioGRID) [PMID 31180492]; FKBP2 (BioGRID) [PMID 26344197]; FLCN (BioGRID) [PMID 28656962]; FN1 (IntAct/BioGRID) [PMID 19738201]; FOXA1 (BioGRID) [PMID 27926873]; FUBP3 (BioGRID) [PMID 26344197]; FURIN (BioGRID) [PMID 34709727]; GCG (BioGRID) [PMID 30713523]; GDI1 (IntAct/BioGRID) [PMID 19570034, 26496610, 26824392, 28514442, 33961781, 35271311]; GDI2 (IntAct/BioGRID) [PMID 19570034, 26344197, 26824392, 35271311]; GGA2 (BioGRID) [PMID 31076515]; GPI (BioGRID) [PMID 26344197]; GRM4 (IntAct) [PMID 31585087]; HDAC6 (BioGRID) [PMID 35676659]; HEXIM1 (BioGRID) [PMID 29845934]; HNF4A (BIND) [PMID 14988562]; HNRNPA3 (BioGRID) [PMID 26344197]; HNRNPL (BioGRID) [PMID 28611215].
RAB10 interacts with HRAS (IntAct/BioGRID) [PMID 30194290]; HSPA5 (BioGRID) [PMID 36042349]; HSPA8 (BioGRID) [PMID 32687490]; HSPD1 (BioGRID) [PMID 30945962]; IFT70B (IntAct/BioGRID) [PMID 27173435]; ITGA4 (BioGRID) [PMID 22623428]; ITGB1 (BioGRID) [PMID 31076515]; JUN (IntAct) [PMID 25609649]; KIF20A (BioGRID) [PMID 31586073]; KIF23 (BioGRID) [PMID 31586073]; KLC1 (BioGRID) [PMID 24478353]; KRAS (IntAct) [PMID 30194290]; LAMP1 (IntAct/BioGRID) [PMID 29568061]; LAMP2 (BioGRID) [PMID 34079125]; LAMP3 (BioGRID) [PMID 34079125]; LAMTOR1 (BioGRID) [PMID 34079125]; LGALS1 (BioGRID) [PMID 26344197]; LMBR1L (BioGRID) [PMID 31073040]; LRRK2 (IntAct/BioGRID) [PMID 26824392, 31046837]; MAP3K15 (BioGRID) [PMID 26344197]; MAPK8IP1 (BioGRID) [PMID 24478353]; MAPK8IP3 (IntAct) [PMID 32017888]; MAPT (IntAct/BioGRID) [PMID 29382714, 32812023, 35063084]; MDH2 (BioGRID) [PMID 26344197]; MED20 (IntAct/BioGRID) [PMID 25281560].
RAB10 interacts with MFSD1 (IntAct) [PMID 17353931]; MICAL1 (BioGRID) [PMID 21900206]; MICAL3 (IntAct) [PMID 26824392]; MICALL1 (IntAct) [PMID 21951725]; MIRLET7A1 (BioGRID) [PMID 25457611]; MLPH (BioGRID) [PMID 11773082]; MOB3C (BioGRID) [PMID 37536630]; MOB4 (BioGRID) [PMID 37536630]; MOSPD2 (IntAct) [PMID 29858488]; MTG2 (BioGRID) [PMID 32877691]; MTMR14 (IntAct/BioGRID) [PMID 25659891, 27880917]; MTNR1A (IntAct/BioGRID/HPRD) [PMID 17215244, 26514267]; MYC (BioGRID) [PMID 35013218, 36424410]; MYLK (IntAct/BioGRID) [PMID 32707033]; NCAPD3 (IntAct) [PMID 29028794]; NPM3 (HPRD) [PMID 16169070]; NR2C2 (BioGRID) [PMID 30463901]; NR3C1 (BioGRID) [PMID 31182584]; NRAS (IntAct) [PMID 30194290]; NRP1 (BioGRID) [PMID 34709727]; OPTN (IntAct/BioGRID) [PMID 25416956, 30945962]; OST4 (BioGRID) [PMID 35271311]; PDGFRB (IntAct/BioGRID) [PMID 35384245]; PJA2 (BioGRID) [PMID 35918402]; PKM (BioGRID) [PMID 26344197].
RAB10 interacts with PMAIP1 (BioGRID) [PMID 32913203]; POC5 (IntAct) [PMID 35709258]; PPBP (BioGRID) [PMID 21900206]; PPIA (BioGRID) [PMID 26344197]; PPM1H (IntAct) [PMID 31663853]; PPM1J (IntAct) [PMID 31663853]; PPM1M (IntAct) [PMID 31663853]; PPP6C (BioGRID) [PMID 27684187]; PRKAA1 (IntAct/BioGRID) [PMID 32707033]; PRKN (BioGRID) [PMID 35256949]; PTBP3 (IntAct) [PMID 22575643]; RAB11A (BioGRID) [PMID 34079125]; RAB12 (IntAct) [PMID 26824392]; RAB19 (IntAct) [PMID 26824392]; RAB1B (BioGRID) [PMID 35271311, 35831314]; RAB33B (IntAct/BioGRID) [PMID 30021884]; RAB35 (IntAct) [PMID 26824392]; RAB39A (IntAct/BioGRID) [PMID 26824392, 30021884]; RAB5C (BioGRID) [PMID 26344197]; RAB6C (IntAct) [PMID 26824392]; RAB7A (BioGRID) [PMID 26344197]; RAB8A (IntAct/BioGRID) [PMID 17353931, 26344197]; RABIF (IntAct/BioGRID) [PMID 26824392, 28894007, 33961781]; RAF1 (BioGRID) [PMID 36244648]; RANBP2 (BioGRID) [PMID 35831314].
RAB10 interacts with RBM39 (BioGRID) [PMID 28302793]; RECQL4 (BioGRID) [PMID 29229926]; RFFL (BioGRID) [PMID 30659120]; RHOB (BioGRID) [PMID 34079125]; RILPL1 (IntAct/BioGRID) [PMID 26824392, 29125462, 30398148]; RILPL2 (IntAct) [PMID 29125462, 32017888]; RIMS1 (HPRD) [PMID 12578829]; RIN3 (IntAct/BioGRID) [PMID 32552912]; RNF2 (BioGRID) [PMID 24457600]; RNF4 (BioGRID) [PMID 29180619]; RPA1 (BioGRID) [PMID 24332808]; RPA2 (BioGRID) [PMID 24332808]; RPA3 (BioGRID) [PMID 24332808]; RPS6KA5 (IntAct/BioGRID) [PMID 32707033]; RPUSD4 (IntAct/BioGRID) [PMID 30021884]; RTN4 (BioGRID) [PMID 35271311]; SDHA (IntAct/BioGRID) [PMID 29128334]; SLC16A11 (IntAct) [PMID 28666119]; SMURF1 (BioGRID) [PMID 34662580]; SNAI1 (BioGRID) [PMID 29331416]; SNCA (BioGRID) [PMID 36634849]; SOX2 (BioGRID) [PMID 34732716]; SPAG9 (IntAct) [PMID 32017888]; STAU1 (BioGRID) [PMID 23125841]; SYTL3 (BioGRID) [PMID 11773082].
RAB10 interacts with TAF1 (BIND) [PMID 12808131]; TAGLN2 (BioGRID) [PMID 26344197]; TCTN2 (IntAct/BioGRID) [PMID 26638075]; TIAL1 (BioGRID) [PMID 26344197]; TIPARP (BioGRID) [PMID 35439318]; TKT (BioGRID) [PMID 26344197]; TLE2 (BioGRID) [PMID 37689310]; TMED10 (BioGRID) [PMID 35271311]; TMEM63C (BioGRID) [PMID 33961781]; TMPRSS11B (BioGRID) [PMID 34709727]; TMPRSS2 (BioGRID) [PMID 34709727]; TMPRSS4 (BioGRID) [PMID 34709727]; TOMM40 (BioGRID) [PMID 35271311]; TRAF6 (IntAct) [PMID 17353931]; TRIM25 (BioGRID) [PMID 29117863]; TRIM37 (BioGRID) [PMID 32908313]; TRIM67 (BioGRID) [PMID 36215168]; UBE2L3 (BioGRID) [PMID 26344197]; UBL4A (BioGRID) [PMID 23246001]; UQCRC2 (BioGRID) [PMID 26344197]; USP14 (BioGRID) [PMID 30425250]; VCAM1 (IntAct) [PMID 22623428]; VCP (BioGRID) [PMID 23383273]; VIRMA (BioGRID) [PMID 29507755]; ZBTB2 (BioGRID) [PMID 33301849].
RAB10 interacts with ZMPSTE24 (BioGRID) [PMID 22939629]; ZRANB1 (BioGRID) [PMID 35944360].